# MP_ABNORMAL_BONE_MARROW_MORPHOLOGY

Organism: Mus musculus
Source: MSigDB 2026.2.Mm, Mammalian Phenotype Ontology

any structural anomaly of the soft tissue that fills the cavities of bones

Members (53):
- Fgf2 (fibroblast growth factor 2)
- Esr2 (estrogen receptor 2 (beta))
- Unc13d (unc-13 homolog D)
- Unc93b1 (unc-93 homolog B1, TLR signaling regulator)
- Flt3 (FMS-like tyrosine kinase 3)
- Bmncr (bone marrow associated noncoding RNA)
- Col10a1 (collagen, type X, alpha 1)
- Ppard (peroxisome proliferator activator receptor delta)
- Dnmt3a (DNA methyltransferase 3A)
- Siah2 (siah E3 ubiquitin protein ligase 2)
- Clip2 (CAP-GLY domain containing linker protein 2)
- Nfkb2 (nuclear factor of kappa light polypeptide gene enhancer in B cells 2, p49/p100)
- Ccne1 (cyclin E1)
- Mir146 (microRNA 146)
- Clstn3 (calsyntenin 3)
- Nbeal2 (neurobeachin-like 2)
- Spi1 (Spi-1 proto-oncogene)
- Cxcr2 (C-X-C motif chemokine receptor 2)
- Atr (ataxia telangiectasia and Rad3 related)
- Slc48a1 (solute carrier family 48 (heme transporter), member 1)
- Tnfsf11 (tumor necrosis factor (ligand) superfamily, member 11)
- Id1 (inhibitor of DNA binding 1, HLH protein)
- Zfp467 (zinc finger protein 467)
- Il11 (interleukin 11)
- Ank1 (ankyrin 1, erythroid)
- Pi16 (peptidase inhibitor 16)
- Hspg2 (perlecan (heparan sulfate proteoglycan 2))
- Gata1 (GATA binding protein 1)
- Mfap2 (microfibrillar-associated protein 2)
- Prkab1 (protein kinase, AMP-activated, beta 1 non-catalytic subunit)
- Chst3 (carbohydrate sulfotransferase 3)
- Spta1 (spectrin alpha, erythrocytic 1)
- Csf1 (colony stimulating factor 1 (macrophage))
- Pparg (peroxisome proliferator activated receptor gamma)
- Terc (telomerase RNA component)
- Bbs12 (Bardet-Biedl syndrome 12)
- Src (src proto-oncogene, non-receptor tyrosine kinase)
- Mpl (Mpl proto-oncogene, thrombopoietin receptor)
- Ebf1 (early B cell factor 1)
- Arid4a (AT-rich interaction domain 4A)
- Il10 (interleukin 10)
- Clcn7 (chloride channel, voltage-sensitive 7)
- Zfand2b (zinc finger, AN1 type domain 2B)
- Lep (leptin)
- Tns3 (tensin 3)
- Mpig6b (megakaryocyte and platelet inhibitory receptor G6b)
- Mgat5b (mannoside acetylglucosaminyltransferase 5, isoenzyme B)
- Dab1 (disabled 1)
- Csf1r (colony stimulating factor 1 receptor)
- Stim1 (stromal interaction molecule 1)
- Sgpl1 (sphingosine phosphate lyase 1)
- Ncor2 (nuclear receptor co-repressor 2)
- Cebpe (CCAAT/enhancer binding protein epsilon)

Exact source: MP:0002397
